Phenotype: FYPO:0010025
Species: Schizosaccharomyces pombe
Database: PomBase single-locus phenotype annotations
Identifier: FYPO:0010025

Genes whose perturbation gives this phenotype (1):
- pmt3 (small ubiquitin-like modifier pmt3): pmt3-KallR (amino_acid_mutation, Not assayed or wild type, Other) PMID:41330900
